Organism: Mus musculus
Source: miEAA, GO Annotations indirect mature

microRNAs (17):
mmu-miR-210-5p mmu-miR-340-5p mmu-miR-26a-5p mmu-miR-344e-3p mmu-miR-20a-5p mmu-miR-15a-5p mmu-miR-421-5p mmu-miR-362-5p mmu-miR-181a-5p mmu-miR-758-3p mmu-miR-301b-3p mmu-miR-590-3p mmu-miR-410-3p mmu-miR-17-5p mmu-miR-344d-3p mmu-miR-221-3p mmu-miR-132-3p

microRNA set: regulation of mitochondrion organization (GO:0010821)
